STK36 (serine/threonine kinase 36)
Homo sapiens, KEA3, Cheng.KSIN library

Content: kinase-substrate interactions compiled by Cheng and colleagues

Substrates (6):
AIRE, CRY1, HLCS, NEUROD1, NFATC4, UHMK1
